Organism: Homo sapiens
Source: ChEA3 tissue library, upper GI
Content: genes co-expressed with the factor in samples of this tissue

Co-expressed genes (300):
RP11-154D6.2, HTATSF1P1, RP11-179A10.2, RP13-93L13.2, SENP7, NOG, PTEN, ARID3A, RP5-994D16.11, PRCP, NKX3-1, BAP1, LRTM1, GMFB, TRIM41, RPS3AP46, ZNF414, PPARA, SLC2A4, GSTM3, RP11-93O17.2, EYA1, NR6A1, NHSL1, NEUROD2,
TPH1, FADS3, ZNF26, PLEKHA3, GPM6A, SLITRK2, SHOX, PCDHGA10, SLC3A1, GRIN2A, ZNF268, HMGN1P14, NABP1, OR9Q1, PCDHB1, OSBPL6, CTD-2299E8.1, SLC13A5, MIA2, RP11-38O23.4, RIC8B, ME2, RP11-484L7.1, CCNI2, ADAM17,
MYOG, UGT2B11, NTNG1, SYT14, KLLN, GTF2IP13, TTC39C, SULT1A1, SLC30A7, AC006509.7, CRB1, COX7B, RDH11, RP11-617J18.1, ESRRB, ANKRD1, WIPF3, OR2AH1P, MIXL1, HS3ST1, SPATA4, SCIN, TULP4, TMEM106B, PLCE1,
SOCS2, PIAS2, PLD5, RP11-24B13.2, GCNT4, USF1, ARHGEF26, PCNX2, PRRG3, ZBTB20, RP11-217O12.1, TRABD2A, MMAB, RP11-22C8.1, CDIN1, RP11-347C12.9, HMGB1P32, MIMS1, SRGAP1, SLC60A2P1, ADH6, RP11-290O12.1, RP11-229P13.2, PLA2G4C, BICC1,
SCYL3, MACC1, PPM1N, AC000367.1, EMX2, SLX4IP, ZNF70, ZNF397, RP5-928E24.4, SPATA17, SENP5, RPSAP48, TTC19, RP3-455H14.1, WDR43, BTBD7P1, USP8, SINHCAFP3, LCMT2, GIGYF1, KIAA1210, MSR1, CACNA1A, BROX, RP11-628J14.1,
RP11-694O4.1, DCD, RP11-93H10.1, ATAD3C, ZNF7, HS3ST3B1, AVL9, BCORP1, CADPS, ST8SIA1, RP11-480O10.2, RIC3, FAM124A, RP1-321E8.4, RPL23AP26, RP11-354K4.1, SIX3, EIF3LP3, APOOL, CPB1, ZNF426, HSPA8P17, OR4C50P, THUMPD1P1, VENTX,
KLHL34, LMO3, RBM22P2, SDC3, CARD8, MGAT2P1, MARCHF6, SHISA2, RIT1, RP1-34L19.1, SLC25A48, ZNF280B, RP11-325O24.5, USP27X, GPR32P1, BMPR1B, L2HGDH, STXBP3, GVINP2, EIF3KP3, EMP2, UBE2W, FOXP1, MTO1, AC098614.3,
RPL32P28, B3GAT2, RPL13AP, RP11-521P1.1, ERBB3, OR8H2, C10orf67, TMEM144, GSTO2, ZNF688, OR52N4, RNF6P1, MRPS18BP2, MAEA, RP11-677O4.4, NDUFS5P5, LLNLF-187D8.1, NF1P6, HEPACAM, RP11-77P16.1, PGBD4, ZNF557, IREB2, SSX9P, UBE2V2P1,
BZW1, PAN3, RPSAP67, RGS16, CTD-2224J9.8, TFDP2, UBE2D4, ZNHIT1, GDPGP1, HSPE1P16, TNFRSF13C, XXBAC-BPGBPG34I8.2, AC025750.7, RP11-609L23.2, GBP1P1, RP11-536C10.14, DYTN, CTD-2062F14.2, RPS2P41, POLR1C, MED15P7, LMOD3, CALM1P2, ZNF83, TTC39B,
KLHL30, ITGAX, EEF1B2P5, PLA2R1, UBXN6, IMMP1LP3, AP1B1P1, HAO1, IL4, RP11-334E6.2, SRSF6, AC104389.31, TRBVB, VN1R8P, RNF152, RP11-143N13.3, IGBP1P4, GABBR2, NPM1P36, RP11-64C12.7, RP11-486M3.2, AC008810.1, AL135745.1, KRT8P2, RP11-456A14.1,
RP6-166C19.22, RP11-451G4.2, EEF1A1P31, KRT18P16, RPS17P15, NPM1P40, SEC63P2, FAM204CP, RP11-115A15.4, RPS26P56, RP11-100N3.2, CPEB1, AC016772.4, CLASP1, AC073465.1, NPM1P42, KPNB1, RP11-1072C15.7, LL0XNC01-16G2.1, YIPF4, XKR3, RP11-60C6.3, RPS26P8, HOOK3, SLC16A14P1,
CDH6, RP11-589M4.2, MAST4, BTN3A2, ZNF541, RYR3, DPPA3P2, RP11-435O11.5, RP11-115D7.3, RP11-358L22.2, ZNHIT1P1, SLC24A2, GNAI2P2, RNASEH2B, CA14, CTC-461H2.3, FGF8, ZNRF4, OR7D1P, FYTTD1P1, CHMP3, NUDT19P4, HNRNPCP10, PARD6B, RP11-216M21.4

Transcription factor: PAX5 (paired box 5)
